Relations of Homo sapiens RNFT1 in curated interaction databases, through Pathway Commons

RNFT1 interacts with ABHD13 (BioGRID) [PMID 32614325]; ALDH1B1 (BioGRID) [PMID 32614325]; ATG12 (BioGRID) [PMID 34079125]; ATP6V0A2 (BioGRID) [PMID 32614325]; CBR1 (BioGRID) [PMID 32614325]; CYB5R3 (BioGRID) [PMID 32614325]; EXOSC3 (BioGRID) [PMID 32614325]; GAPDHS (BioGRID) [PMID 33961781]; GEMIN4 (BioGRID) [PMID 32614325]; HADH (BioGRID) [PMID 32614325]; IDH2 (BioGRID) [PMID 32614325]; IL17RB (IntAct/BioGRID) [PMID 28514442, 33961781]; KCNA2 (BioGRID) [PMID 33961781]; LAMTOR1 (BioGRID) [PMID 34079125]; MARCHF3 (BioGRID) [PMID 32614325]; MAX (BIND) [PMID 12808131]; MS4A15 (BioGRID) [PMID 33961781]; MYC (BIND) [PMID 12808131]; NXF1 (BioGRID) [PMID 22658674]; PCDH10 (BioGRID) [PMID 33961781]; PSMB2 (BioGRID) [PMID 32614325]; REEP5 (IntAct/BioGRID) [PMID 28514442, 33961781]; RNF26 (BioGRID) [PMID 32614325]; SARS1 (BioGRID) [PMID 32614325]; SLC30A2 (BioGRID) [PMID 33961781].
RNFT1 interacts with SQLE (BioGRID) [PMID 32614325]; TGOLN2 (BioGRID) [PMID 35696571]; TMBIM6 (BioGRID) [PMID 32614325]; TMEM63C (BioGRID) [PMID 33961781]; UBE2D2 (IntAct) [PMID 19690564]; UBE2D3 (BioGRID) [PMID 27485036]; UBE2U (IntAct/BioGRID) [PMID 19690564]; ZDHHC12 (BioGRID) [PMID 33961781].